Organism: Drosophila melanogaster
Source: Alliance of Genome Resources curated wild-type expression

Genes expressed here (4):
- Kr (Kruppel): (embryonic stage 15, immunohistochemistry) PMID:20463031
- lbe (ladybird early): (embryonic stage 15, immunohistochemistry) PMID:20463031
- nocte (no circadian temperature entrainment): (larval stage, in situ reporter) PMID:36271407
- org-1 (optomotor-blind-related-gene-1): (embryonic stage 13, in situ reporter) PMID:22318630; (embryonic stage 12, in situ reporter) PMID:22318630; 4 more

Structure: abdominal lateral adult muscle precursor cell
An adult muscle precursor cell that is located in a lateral cluster of adult muscle precursors in an anterior abdominal segment. This cluster begins life as a pair of cells associated with a posterior branch of the segmental nerve that innervates the segment border muscle (muscle 8) (Bate et al., 1991) and connected to abdominal adult muscle precursor cells in the same segment by filopodia (Figeac et al., 2010). The cluster remains associated with this nerve through most of development, but migrates to the epidermal histoblast nests where muscle formation is initiated during metamorphosis (Bate, 1993).
Identifier: FBbt:00003243
Synonyms: LAMP; LaP; lateral adult muscle precursor; lateral adult muscle precursor cluster abdominal; lateral adult precursor
Parent terms: is a abdominal adult muscle precursor cell; part of anterior abdominal segment
